UROKINASE
Homo sapiens, DGIdb

Targets (8):
- PLAT (plasminogen activator, tissue type): TdgClinicalTrial
- PLAU (plasminogen activator, urokinase): TTD, TdgClinicalTrial
- PLAUR (plasminogen activator, urokinase receptor): TdgClinicalTrial
- PLG (plasminogen): activator; ChEMBL, TEND, TdgClinicalTrial
- SERPINE1 (serpin family E member 1): TdgClinicalTrial
- PIK3CB (phosphatidylinositol-4,5-bisphosphate 3-kinase catalytic subunit beta): NCI
- SERPINB2 (serpin family B member 2): TdgClinicalTrial
- PIK3CA (phosphatidylinositol-4,5-bisphosphate 3-kinase catalytic subunit alpha): NCI
